# Econazole nitrate

Organism: Homo sapiens
Source: DSigDB
Evidence: ChEMBL activity

Targets (6):
- NPY1R (neuropeptide Y receptor Y1): IC50 5146.0 nM
- TP53 (tumor protein p53): Potency 15848.9 nM
- BAZ2B (bromodomain adjacent to zinc finger domain 2B): Potency 25118.9 nM
- MAPK1 (mitogen-activated protein kinase 1): Potency 28183.8 nM
- NPY2R (neuropeptide Y receptor Y2): IC50 8024.0 nM
- CYP3A4 (cytochrome P450 family 3 subfamily A member 4): Potency 398.1 nM
